GO term: 1-phosphatidylinositol-3-kinase regulator activity
Species: Sus scrofa
Database: Gene Ontology annotations
Description: Modulates the activity of the enzyme 1-phosphatidylinositol-3-kinase activity.
Identifier: GO:0046935
Synonyms: 1-phosphatidylinositol 3-kinase regulator activity
Parent terms: is a kinase regulator activity
Aspect: molecular function
Evidence codes: IBA biological aspect of ancestor; IDA direct assay; IEA electronic annotation

Genes annotated directly (5):
- PIK3R1 (phosphoinositide-3-kinase regulatory subunit 1): enables, IBA
- PIK3R5 (phosphoinositide-3-kinase regulatory subunit 5): enables, IDA PMID:15611065; IEA; IBA
- PIK3R3 (phosphoinositide-3-kinase regulatory subunit 3): enables, IBA; IEA
- PIK3R2 (phosphoinositide-3-kinase regulatory subunit 2): enables, IBA
- PIK3R6 (phosphoinositide-3-kinase regulatory subunit 6): enables, IEA
